Set: CHK1
Species: Saccharomyces cerevisiae
Database: YeastEnrichr library PPI Hubs BioGRID 2018
Set type: interaction partners of the named gene

Genes (54):
ACT1 ASN1 CAR2 CCR4 CDC14 CDC37 CHK1 CTR1 DUT1 EAF6 EHT1 ELP2 EMI2 ENO2 GAL10 GFA1 GFD1 GPD2 GSY2 HHT1 HHT2 HSC82 HTB1 HTB2 HTZ1
ISW1 LAF1 LRS4 LSM1 MPT5 NET1 OYE3 PDS1 PHO13 PNC1 PRS1 RAD9 RPA135 RPA190 RRN10 RRN9 SAS3 SIR2 SSB2 TIF34 TIF4631 TOF2 TPK2 TRM112 TRP3
UBA1 UBR1 YLR152C YNL234W
